Organism: Homo sapiens
Source: Harmonizome dataset ENCODE Transcription Factor Targets (part 3 of 4)
Set type: transcription factor
Association: target gene-transcription factor associations by binding of transcription factor near transcription start site of gene
Measurement: transcription factor DNA-binding by ChIP-seq

Genes, continued:
MARCKSL1, MARCO, MARF1, MARK2, MARK3, MARS1, MARS2, MARVELD1, MAST1, MAST2, MASTL, MAT2A, MAT2B, MATCAP1, MATCAP2, MATN1, MATR3, MAU2, MAVS, MAX, MAZ, MBD1, MBD2, MBD3, MBD4,
MBD5, MBD6, MBIP, MBLAC1, MBLAC2, MBNL1, MBNL2, MBOAT1, MBOAT2, MBOAT7, MBP, MBTD1, MBTPS1, MBTPS2, MC1R, MCAM, MCAT, MCCC1, MCCC2, MCEE, MCEMP1, MCF2L2, MCFD2, MCIDAS, MCL1,
MCM10, MCM2, MCM3, MCM3AP, MCM3AP-AS1, MCM4, MCM5, MCM6, MCM7, MCM8, MCM9, MCMBP, MCOLN1, MCOLN2, MCOLN3, MCPH1, MCRIP1, MCRIP2, MCRS1, MCTS1, MCU, MCUR1, MDC1, MDH1, MDH1B,
MDH2, MDK, MDM2, MDM4, MDN1, MDP1, ME1, ME2, MEA1, MEAF6, MEAK7, MECP2, MECR, MED1, MED10, MED11, MED12, MED13, MED14, MED15, MED16, MED17, MED18, MED19, MED20,
MED21, MED22, MED23, MED24, MED25, MED26, MED27, MED28, MED29, MED30, MED31, MED4, MED6, MED7, MED8, MED9, MEF2A, MEF2D, MEGF8, MEGF9, MEIG1, MEIOB, MEIS1, MELK, MELTF,
MELTF-AS1, MEMO1, MEN1, MEPCE, MERTK, MESD, MESP1, MEST, MET, METAP1, METAP1D, METAP2, METRNL, METTL1, METTL13, METTL14, METTL16, METTL17, METTL18, METTL21A, METTL22, METTL23, METTL25, METTL25B, METTL26,
METTL2A, METTL2B, METTL3, METTL4, METTL5, METTL6, METTL8, METTL9, MEX3A, MEX3B, MEX3C, MEX3D, MFAP1, MFAP3, MFAP3L, MFGE8, MFHAS1, MFN1, MFN2, MFNG, MFSD1, MFSD11, MFSD12, MFSD2A, MFSD2B,
MFSD6, MFSD8, MGA, MGAT1, MGAT2, MGAT4A, MGAT4B, MGC12916, MGC72080, MGME1, MGMT, MGRN1, MGST1, MGST2, MGST3, MIB1, MIB2, MICAL1, MICAL2, MICAL3, MICALL1, MICALL2, MICB, MICOS10, MICOS10-NBL1,
MICOS13, MICU1, MICU2, MICU3, MIDEAS, MIDN, MIEF1, MIEF2, MIEN1, MIER1, MIER2, MIER3, MIF, MIF4GD, MIGA1, MIIP, MILR1, MIMS1, MINDY1, MINDY2, MINDY3, MINDY4, MINK1, MINPP1, MIOS,
MIPEP, MIR106B, MIR10A, MIR1181, MIR1204, MIR1205, MIR1229, MIR1236, MIR1253, MIR126, MIR1281, MIR1282, MIR1292, MIR1306, MIR130B, MIR132, MIR141, MIR142, MIR143, MIR145, MIR1469, MIR146B, MIR1470, MIR148A, MIR150,
MIR153-1, MIR1538, MIR1539, MIR155, MIR155HG, MIR15A, MIR16-1, MIR17, MIR17HG, MIR181A2HG, MIR182, MIR183, MIR18A, MIR1908, MIR191, MIR1914, MIR1915, MIR1915HG, MIR193A, MIR193B, MIR194-1, MIR194-2, MIR199B, MIR200C, MIR202,
MIR203A, MIR21, MIR210, MIR210HG, MIR2110, MIR212, MIR215, MIR219A1, MIR22, MIR2277, MIR22HG, MIR23A, MIR23AHG, MIR24-2, MIR25, MIR26B, MIR27A, MIR2861, MIR29C, MIR301B, MIR3065, MIR3124, MIR3134, MIR3143, MIR3153,
MIR3154, MIR3155A, MIR3155B, MIR3175, MIR3178, MIR3184, MIR3188, MIR3189, MIR3190, MIR3191, MIR3193, MIR3199-1, MIR3199-2, MIR31HG, MIR320A, MIR330, MIR338, MIR33B, MIR345, MIR3609, MIR3610, MIR3613, MIR3615, MIR3618, MIR3648-1,
MIR3649, MIR3651, MIR3652, MIR3655, MIR3656, MIR3661, MIR3667HG, MIR3675, MIR3678, MIR3684, MIR3687-1, MIR375, MIR378D2, MIR3912, MIR3913-1, MIR3913-2, MIR3917, MIR3928, MIR3936, MIR3939, MIR3944, MIR3960, MIR423, MIR425, MIR4258,
MIR4273, MIR4322, MIR4323, MIR4426, MIR4434, MIR4442, MIR4449, MIR4453, MIR4453HG, MIR4462, MIR4466, MIR4469, MIR4470, MIR4472-2, MIR4479, MIR4482, MIR4488, MIR4492, MIR449C, MIR4505, MIR4513, MIR4515, MIR4519, MIR4521, MIR4522,
MIR4523, MIR4530, MIR4531, MIR4638, MIR4646, MIR4647, MIR4651, MIR4658, MIR4664, MIR4665, MIR4666A, MIR4674, MIR4678, MIR4683, MIR4687, MIR4690, MIR4706, MIR4707, MIR4716, MIR4727, MIR4733, MIR4734, MIR4738, MIR4740, MIR4741,
MIR4749, MIR4750, MIR4754, MIR4756, MIR4757, MIR4761, MIR4767, MIR4779, MIR4781, MIR4784, MIR4785, MIR4792, MIR4795, MIR484, MIR554, MIR574, MIR611, MIR615, MIR632, MIR636, MIR638, MIR647, MIR648, MIR658, MIR659,
MIR661, MIR663A, MIR663B, MIR664A, MIR7-3, MIR7-3HG, MIR718, MIR759, MIR760, MIR762, MIR802, MIR9-2, MIR92B, MIR93, MIR933, MIR935, MIR937, MIR96, MIR98, MIR99B, MIRLET7BHG, MIRLET7I, MIS12, MIS18A, MIS18BP1,
MISO1, MISP, MITD1, MITF, MIX23, MKI67, MKKS, MKLN1, MKNK1, MKNK2, MKRN1, MKRN2, MKRN3, MKS1, MLEC, MLF2, MLH1, MLKL, MLLT1, MLLT10, MLLT11, MLLT3, MLLT6, MLPH, MLST8,
MLX, MLXIP, MLXIPL, MLYCD, MMAA, MMAB, MMACHC, MMADHC, MMD, MMGT1, MMP10, MMP15, MMP17, MMP24, MMP27, MMRN2, MMS19, MMS22L, MMUT, MNAT1, MND1, MNDA, MNMIP1, MNS1, MNT,
MNX1, MOAP1, MOB1A, MOB1B, MOB2, MOB3A, MOB3B, MOB3C, MOB4, MOCOS, MOCS2, MOCS3, MOGS, MOK, MON1A, MON1B, MON2, MORC2, MORC3, MORF4L1, MORF4L2, MORN1, MORN2, MORN4, MORN5,
MOSPD1, MOSPD3, MOV10, MPC1, MPC2, MPDU1, MPEG1, MPG, MPHOSPH10, MPHOSPH6, MPHOSPH8, MPHOSPH9, MPI, MPLKIP, MPND, MPP1, MPP2, MPP4, MPPE1, MPST, MPV17, MPV17L2, MPZL1, MPZL2, MPZL3,
MR1, MRAP2, MRC2, MREG, MRFAP1, MRFAP1L1, MRGBP, MRGPRE, MRI1, MRM1, MRM2, MRM3, MRNIP, MROH6, MROH8, MRPL1, MRPL10, MRPL11, MRPL12, MRPL13, MRPL14, MRPL15, MRPL16, MRPL17, MRPL18,
MRPL19, MRPL2, MRPL20, MRPL21, MRPL22, MRPL23, MRPL24, MRPL27, MRPL28, MRPL3, MRPL30, MRPL32, MRPL33, MRPL34, MRPL35, MRPL36, MRPL37, MRPL38, MRPL39, MRPL4, MRPL40, MRPL41, MRPL42, MRPL43, MRPL44,
MRPL45, MRPL45P2, MRPL46, MRPL47, MRPL48, MRPL49, MRPL50, MRPL51, MRPL52, MRPL53, MRPL54, MRPL55, MRPL57, MRPL58, MRPL9, MRPS10, MRPS11, MRPS12, MRPS14, MRPS15, MRPS16, MRPS17, MRPS18A, MRPS18B, MRPS18C,
MRPS2, MRPS21, MRPS22, MRPS23, MRPS24, MRPS25, MRPS26, MRPS27, MRPS28, MRPS30, MRPS31, MRPS33, MRPS34, MRPS35, MRPS5, MRPS6, MRPS7, MRPS9, MRRF, MRS2, MRTFA, MRTO4, MS4A1, MS4A2, MS4A7,
MSANTD2, MSANTD4, MSC, MSH2, MSH3, MSH4, MSH5, MSH6, MSI2, MSL1, MSL2, MSL3, MSL3B, MSMO1, MSN, MSRB1, MSRB2, MST1, MST1P2, MST1R, MSTO1, MSTO2P, MSX1, MT2A, MT3,
MTA2, MTA3, MTAP, MTARC2, MTBP, MTCH1, MTCH2, MTCL3, MTCP1, MTDH, MTERF1, MTERF2, MTERF3, MTERF4, MTF1, MTF2, MTFMT, MTFP1, MTFR1, MTFR1L, MTFR2, MTG1, MTG2, MTHFD1, MTHFD1L,
MTHFD2, MTHFD2L, MTHFR, MTHFS, MTHFSD, MTIF2, MTIF3, MTM1, MTMR1, MTMR10, MTMR11, MTMR12, MTMR14, MTMR2, MTMR3, MTMR4, MTMR6, MTMR8, MTMR9, MTNAP1, MTO1, MTOR, MTPAP, MTPN, MTR,
MTRES1, MTREX, MTRF1, MTRF1L, MTRFR, MTRR, MTSS1, MTSS2, MTTP, MTURN, MTX1, MTX2, MTX3, MUC1, MUL1, MUS81, MUTYH, MVB12A, MVB12B, MVD, MVK, MVP, MX1, MX2, MXD1,
MXD3, MXD4, MXI1, MYADM, MYADML2, MYB, MYBBP1A, MYBL1, MYBL2, MYBPC2, MYBPH, MYC, MYCBP, MYCBP2, MYCL, MYD88, MYDGF, MYEOV, MYG1, MYH10, MYH13, MYH2, MYH7B, MYH9, MYL12A,
MYL12B, MYL6, MYL6B, MYLIP, MYLK-AS1, MYNN, MYO15B, MYO18A, MYO19, MYO1B, MYO1C, MYO1D, MYO1E, MYO1F, MYO1G, MYO1H, MYO5A, MYO6, MYO7A, MYO9A, MYO9B, MYOF, MYOG, MYORG, MYOZ3,
MYPOP, MYRF, MYSM1, MZB1, MZF1, MZT1, MZT2A, MZT2B, N4BP1, N4BP2, N4BP2L1, N4BP2L2, N4BP3, NAA10, NAA15, NAA16, NAA20, NAA25, NAA30, NAA35, NAA38, NAA40, NAA50, NAA60, NAA80,
NAAA, NAALADL1, NAB1, NAB2, NABP1, NABP2, NACA, NACAD, NACC1, NACC2, NADK, NADK2, NADSYN1, NAE1, NAF1, NAGA, NAGK, NAGLU, NAGPA, NAIF1, NALF1, NAMPT, NANOS1, NANP, NANS,
NAP1L1, NAP1L2, NAP1L4, NAPA, NAPB, NAPEPLD, NAPG, NAPRT, NAPSA, NARF, NARS1, NARS2, NASP, NAT10, NAT14, NAT9, NATD1, NAV1, NAXD, NAXE, NBAS, NBEAL1, NBEAL2, NBN, NBPF1,
NBPF15, NBR1, NBR2, NCAPD2, NCAPD3, NCAPG, NCAPG2, NCAPH, NCAPH2, NCBP1, NCBP2, NCBP3, NCDN, NCEH1, NCF1, NCF4, NCK1, NCKAP1, NCKAP5L, NCKIPSD, NCLN, NCOA2, NCOA3, NCOA4, NCOA5,
NCOA6, NCOA7, NCOR1, NCOR2, NCR3LG1, NCSTN, NDC1, NDC80, NDE1, NDEL1, NDFIP1, NDFIP2, NDOR1, NDRG1, NDRG3, NDST1, NDST2, NDUFA1, NDUFA10, NDUFA11, NDUFA12, NDUFA13, NDUFA2, NDUFA3, NDUFA5,
NDUFA6, NDUFA7, NDUFA8, NDUFA9, NDUFAB1, NDUFAF1, NDUFAF2, NDUFAF3, NDUFAF4, NDUFAF5, NDUFAF6, NDUFAF7, NDUFAF8, NDUFB1, NDUFB10, NDUFB11, NDUFB2, NDUFB3, NDUFB5, NDUFB6, NDUFB7, NDUFB8, NDUFB9, NDUFC1, NDUFC2,
NDUFC2-KCTD14, NDUFS1, NDUFS3, NDUFS4, NDUFS5, NDUFS6, NDUFS7, NDUFS8, NDUFV1, NDUFV2, NDUFV3, NEAT1, NECAB3, NECAP1, NECAP2, NECTIN1, NECTIN2, NEDD1, NEDD4, NEDD8, NEDD8-MDP1, NEDD9, NEFH, NEIL1, NEIL2,
NEIL3, NEK1, NEK10, NEK11, NEK2, NEK4, NEK5, NEK6, NEK7, NEK8, NEK9, NELFA, NELFB, NELFCD, NELFE, NEMF, NEMP1, NEMP2, NENF, NET1, NETO2, NEU1, NEU3, NEURL1B, NEURL2,
NEURL4, NEUROG1, NEUROG3, NF1, NFAT5, NFATC1, NFATC2, NFATC2IP, NFATC3, NFE2, NFE2L1, NFE2L2, NFE2L3, NFIA, NFIC, NFIL3, NFIX, NFKB1, NFKB2, NFKBIA, NFKBIB, NFKBID, NFKBIE, NFKBIL1, NFKBIZ,
NFRKB, NFS1, NFU1, NFX1, NFXL1, NFYA, NFYB, NFYC, NGDN, NGLY1, NGRN, NHEJ1, NHERF1, NHERF2, NHLRC2, NHLRC3, NHP2, NHSL3, NIBAN1, NIBAN2, NIBAN3, NICN1, NICOL1, NIF3L1, NIFK,
NIN, NINJ1, NINJ2, NINL, NIP7, NIPA1, NIPA2, NIPAL2, NIPAL3, NIPBL, NIPSNAP2, NIPSNAP3A, NISCH, NIT1, NIT2, NKAIN1, NKAIN3, NKAP, NKAPD1, NKAPP1, NKD2, NKIRAS1, NKIRAS2, NKPD1, NKRF,
NKTR, NKX6-3, NLE1, NLK, NLN, NLRP1, NLRX1, NMB, NMD3, NME1, NME1-NME2, NME2, NME3, NME4, NME6, NME7, NMI, NMNAT1, NMNAT3, NMRAL1, NMRAL2P, NMRK1, NMT1, NMT2, NMU,
NNMT, NNT, NOA1, NOB1, NOC2L, NOC3L, NOC4L, NOCT, NOD1, NOD2, NOL10, NOL11, NOL12, NOL3, NOL4L, NOL6, NOL7, NOL8, NOL9, NOLC1, NOM1, NONO, NOP10, NOP14, NOP14-AS1,
NOP16, NOP2, NOP53, NOP56, NOP58, NOP9, NOPCHAP1, NOS2, NOS3, NOSIP, NOSTRIN, NOTCH1, NOTCH2, NOTCH2NLA, NOTUM, NOXA1, NPAS4, NPAT, NPB, NPC1, NPDC1, NPHP4, NPHS1, NPL, NPLOC4,
NPM1, NPM3, NPPB, NPRL2, NPRL3, NPTN, NPTXR, NQO1, NQO2, NR0B1, NR1D1, NR1D2, NR1H2, NR1H3, NR1I2, NR2C1, NR2C2, NR2C2AP, NR2F1, NR2F2, NR2F6, NR4A1, NR4A2, NR4A3, NR6A1,
NRAP, NRARP, NRAS, NRBF2, NRBP1, NRBP2, NRDC, NRDE2, NREP, NRF1, NRG4, NRGN, NRIP1, NRIP3, NRL, NRM, NRON, NRP1, NRP2, NRROS, NRSN2, NRTN, NRXN2, NSA2, NSD1,
NSDHL, NSF, NSFL1C, NSG2, NSL1, NSMAF, NSMCE1, NSMCE2, NSMCE3, NSMCE4A, NSMF, NSRP1, NSUN2, NSUN3, NSUN4, NSUN5, NSUN6, NT5C, NT5C2, NT5C3A, NT5C3B, NT5DC1, NT5DC2, NT5DC3, NT5M,
NTAN1, NTHL1, NTMT1, NTN1, NTN5, NTNG2, NTPCR, NTRK1, NTSR1, NUAK2, NUB1, NUBP1, NUBP2, NUBPL, NUCB1, NUCB2, NUCKS1, NUCLEOLIN, NUDC, NUDCD1, NUDCD2, NUDCD3, NUDT1, NUDT12, NUDT13,
NUDT15, NUDT16, NUDT16L1, NUDT17, NUDT18, NUDT19, NUDT2, NUDT21, NUDT22, NUDT3, NUDT4, NUDT4B, NUDT5, NUDT6, NUDT7, NUDT8, NUDT9, NUF2, NUFIP1, NUFIP2, NUGGC, NUMA1, NUMBL, NUP107, NUP133,
NUP153, NUP155, NUP160, NUP188, NUP205, NUP210, NUP214, NUP35, NUP37, NUP42, NUP43, NUP50, NUP54, NUP58, NUP62, NUP85, NUP88, NUP93, NUP98, NUPR1, NUS1, NUSAP1, NUTF2, NVL, NWD1,
NXF1, NXN, NXNL2, NXPE2, NXPE3, NXPE4, NXPH1, NXPH3, NXT1, NXT2, NYAP1, NYNRIN, OAF, OARD1, OAS3, OASL, OAT, OAZ1, OAZ3, OBI1, OBSL1, OCEL1, OCIAD1, OCIAD2, OCLN,
OCRL, ODAD1, ODAD3, ODAD4, ODC1, ODF2, ODR4, OFD1, OGA, OGDH, OGDHL, OGFOD1, OGFOD2, OGFOD3, OGFR, OGFRL1, OGG1, OGT, OIP5, OLA1, OLFM4, OLFML2A, OLFML3, OLMALINC, OMA1,
OOSP1, OPA1, OPA3, OPHN1, OPLAH, OPN3, OPRL1, OPTC, OPTN, OR10J5, OR2L13, OR4D5, OR4E2, OR51B5, OR6K2, OR6P1, OR9Q1, ORAI1, ORAI2, ORAI3, ORC1, ORC2, ORC3, ORC4, ORC5,
ORC6, ORMDL1, ORMDL2, ORMDL3, OS9, OSBP, OSBPL10, OSBPL11, OSBPL1A, OSBPL2, OSBPL3, OSBPL5, OSBPL6, OSBPL7, OSBPL8, OSBPL9, OSCAR, OSER1, OSGEP, OSGEPL1, OSGIN1, OSGIN2, OSM, OSMR, OSR2,
OST4, OSTC, OSTF1, OSTM1, OTOGL, OTOL1, OTOP2, OTUB1, OTUD1, OTUD3, OTUD4, OTUD5, OTUD6B, OTUD7B, OTULIN, OTULINL, OVCA2, OXA1L, OXCT1, OXLD1, OXNAD1, OXR1, OXSM, OXSR1, P2RX1,
P2RX3, P2RX4, P2RX6, P2RX6P, P2RX7, P2RY1, P2RY10, P2RY11, P2RY12, P2RY13, P2RY14, P2RY2, P3H1, P3H4, P4HA1, P4HA2, P4HB, PA2G4, PA2G4P4, PAAF1, PABIR1, PABIR2, PABPC1, PABPC1L, PABPC4,
PABPN1, PABPN1L, PACC1, PACRG, PACRGL, PACS1, PACS2, PACSIN1, PACSIN2, PACSIN3, PAF1, PAFAH1B1, PAFAH1B2, PAFAH1B3, PAFAH2, PAGR1, PAICS, PAIP1, PAIP2, PAIP2B, PAK1IP1, PAK2, PAK3, PAK4, PAK6,
PALB2, PALD1, PALS2, PAM16, PAMR1, PAN2, PAN3, PAN3-AS1, PANK1, PANK2, PANK3, PANK4, PANX1, PAOX, PAPOLA, PAPOLG, PAPPA, PAPSS1, PAQR3, PAQR4, PAQR8, PARD3, PARD3B, PARD6A, PARD6B,
PARK7, PARL, PARN, PARP1, PARP10, PARP12, PARP14, PARP16, PARP2, PARP3, PARP4, PARP6, PARP8, PARP9, PARPBP, PARS2, PARVB, PASK, PATL1, PATZ1, PAWR, PAX5, PAXBP1, PAXBP1-AS1, PAXIP1,
PAXX, PBK, PBLD, PBRM1, PBX2, PBX3, PBXIP1, PC, PCBD1, PCBD2, PCBP1, PCBP1-AS1, PCBP2, PCBP4, PCCA, PCCB, PCDH1, PCDH12, PCDH17, PCDH9, PCDHB10, PCED1A, PCED1B, PCF11, PCGF1,
PCGF2, PCGF3, PCGF5, PCGF6, PCID2, PCIF1, PCK2, PCLO, PCM1, PCMT1, PCMTD1, PCMTD2, PCNA, PCNA-AS1, PCNP, PCNT, PCNX1, PCNX3, PCNX4, PCOLCE2, PCOTH, PCSK4, PCSK7, PCTP, PCYOX1,
PCYOX1L, PCYT1A, PCYT2, PDAP1, PDCD1, PDCD10, PDCD11, PDCD1LG2, PDCD2, PDCD2L, PDCD4, PDCD5, PDCD6, PDCD6IP, PDCD7, PDCL, PDCL3, PDE12, PDE3B, PDE4A, PDE4DIP, PDE6D, PDE7A, PDE8A, PDF,
PDGFA, PDGFB, PDGFC, PDHA1, PDHB, PDHX, PDIA3, PDIA4, PDIA5, PDIA6, PDIK1L, PDK1, PDK2, PDK3, PDLIM1, PDLIM2, PDLIM5, PDLIM7, PDP1, PDP2, PDPK1, PDPR, PDRG1, PDS5A, PDSS1,
PDSS2, PDXDC1, PDXDC2P-NPIPB14P, PDXK, PDXP, PDZD11, PDZD2, PDZD7, PDZD8, PEA15, PEAK1, PEAK3, PEBP1, PEDS1, PEDS1-UBE2V1, PEF1, PEG10, PELI1, PELP1, PEMT, PEPD, PER1, PER2, PER3, PES1,
PET100, PET117, PEX1, PEX10, PEX11B, PEX11G, PEX12, PEX13, PEX14, PEX16, PEX19, PEX2, PEX26, PEX3, PEX39, PEX6, PEX7, PF4, PFAS, PFDN2, PFDN4, PFDN5, PFKFB2, PFKFB3, PFKFB4,
PFKL, PFKM, PFKP, PFN1, PFN2, PFN3, PFN4, PGAM5, PGAP1, PGAP2, PGAP3, PGAP6, PGBD1, PGBD2, PGBD4, PGD, PGGHG, PGGT1B, PGK1, PGLS, PGLYRP2, PGM2, PGM2L1, PGM3, PGP,
PGPEP1, PGPEP1L, PGRMC1, PGRMC2, PGS1, PHACTR4, PHAF1, PHAX, PHB1, PHB2, PHC3, PHETA1, PHETA2, PHF1, PHF10, PHF11, PHF12, PHF13, PHF14, PHF19, PHF2, PHF20, PHF20L1, PHF21A, PHF23,
PHF5A, PHF6, PHF7, PHF8, PHGDH, PHIP, PHKA1, PHKA2, PHKB, PHKG2, PHLDA1, PHLDA2, PHLDA3, PHLDB1, PHLPP1, PHOSPHO2, PHOSPHO2-KLHL23, PHPT1, PHRF1, PHTF1, PHTF2, PHYH, PHYHD1, PHYKPL, PI16,
PI4K2A, PI4K2B, PI4KA, PI4KB, PIAS1, PIAS2, PIAS3, PIAS4, PIBF1, PICALM, PICK1, PIDD1, PIERCE1, PIEZO1, PIF1, PIGB, PIGC, PIGF, PIGG, PIGH, PIGK, PIGL, PIGM, PIGN, PIGO,
PIGP, PIGQ, PIGS, PIGT, PIGU, PIGV, PIGW, PIGX, PIGY, PIGZ, PIH1D1, PIH1D2, PIK3AP1, PIK3C2B, PIK3C3, PIK3CA, PIK3CB, PIK3CD, PIK3CG, PIK3IP1, PIK3R1, PIK3R2, PIK3R3, PIK3R4, PIK3R5,
PIK3R6, PIKFYVE, PILRB, PIM1, PIM2, PIM3, PIMREG, PIN1, PIN4, PINK1, PINX1, PIP4K2A, PIP4K2B, PIP4K2C, PIP4P1, PIP4P2, PIP5K1A, PIP5K1C, PIP5KL1, PISD, PITHD1, PITPNA, PITPNB, PITPNC1, PITPNM1,
PITRM1, PITX1, PITX3, PJA2, PJVK, PKD1, PKD1L2, PKD1L3, PKD2L2, PKDCC, PKIB, PKIG, PKM, PKMYT1, PKN1, PKN2, PKN3, PKNOX1, PKP2, PKP3, PKP4, PLA1A, PLA2G12A, PLA2G15, PLA2G4B,
PLA2G6, PLAA, PLAAT3, PLAC1, PLAG1, PLAGL1, PLAGL2, PLAU, PLAUR, PLBD2, PLCB3, PLCB4, PLCD3, PLCG1, PLCG2, PLCL1, PLCL2, PLCXD1, PLD1, PLD3, PLD4, PLD6, PLEC, PLEK, PLEKHA1,
PLEKHA2, PLEKHA3, PLEKHA4, PLEKHA6, PLEKHA7, PLEKHA8, PLEKHA8P1, PLEKHB1, PLEKHB2, PLEKHF1, PLEKHF2, PLEKHG2, PLEKHG3, PLEKHG4, PLEKHH2, PLEKHH3, PLEKHJ1, PLEKHM1, PLEKHM1P1, PLEKHM2, PLEKHM3, PLEKHN1, PLEKHO1, PLEKHO2, PLET1,
PLGRKT, PLIN2, PLIN3, PLIN5, PLK1, PLK2, PLK3, PLK4, PLLP, PLN, PLOD1, PLOD2, PLOD3, PLP2, PLPBP, PLPP1, PLPP6, PLPP7, PLPPR3, PLRG1, PLS1, PLS3, PLSCR1, PLSCR2, PLSCR3,
PLTP, PLVAP, PLXNA1, PLXNA3, PLXNB1, PLXNB3, PLXND1, PMAIP1, PMEL, PMEPA1, PMF1, PMF1-BGLAP, PML, PMM2, PMPCA, PMPCB, PMS1, PMS2, PMS2P1, PMS2P3, PMS2P4, PMS2P5, PMVK, PNISR, PNKD,
PNKP, PNMA1, PNMA8A, PNMT, PNN, PNO1, PNP, PNPLA2, PNPLA4, PNPLA6, PNPLA7, PNPLA8, PNPO, PNPT1, PNRC1, PNRC2, POC1A, POC1B, POC1B-GALNT4, POC5, PODNL1, PODXL2, POFUT1, POFUT2, POFUT3,
POFUT4, POGK, POGLUT1, POGLUT2, POGLUT3, POGZ, POLA1, POLA2, POLB, POLD1, POLD2, POLD3, POLD4, POLDIP2, POLDIP3, POLE, POLE2, POLE3, POLE4, POLG, POLG2, POLH, POLI, POLK, POLL,
POLM, POLQ, POLR1A, POLR1B, POLR1C, POLR1D, POLR1E, POLR1F, POLR1G, POLR2A, POLR2B, POLR2C, POLR2D, POLR2E, POLR2F, POLR2G, POLR2H, POLR2I, POLR2J2, POLR2J3, POLR2J4, POLR2K, POLR2L, POLR2M, POLR3A,
POLR3B, POLR3C, POLR3D, POLR3E, POLR3F, POLR3G, POLR3GL, POLR3H, POLR3K, POLRMT, POM121, POM121C, POMGNT2, POMK, POMP, POMT1, POMT2, POMZP3, PON2, PON3, POP1, POP4, POP5, POP7, POPDC2,
POR, POT1, POU2AF1, POU2AF2, POU2F1, POU2F2, POU2F3, POU3F1, POU4F1, POU6F1, PPA1, PPA2, PPAN, PPAN-P2RY11, PPARD, PPARGC1B, PPAT, PPCDC, PPCS, PPDPF, PPFIA1, PPFIA3, PPFIA4, PPFIBP1, PPFIBP2,
PPHLN1, PPIA, PPIB, PPID, PPIE, PPIEL, PPIF, PPIG, PPIH, PPIL1, PPIL2, PPIL3, PPIL4, PPIL6, PPIP5K2, PPM1A, PPM1B, PPM1D, PPM1E, PPM1F, PPM1G, PPM1H, PPM1J, PPM1K, PPM1L,
PPM1M, PPM1N, PPME1, PPOX, PPP1CA, PPP1CB, PPP1CC, PPP1R10, PPP1R11, PPP1R12A, PPP1R12B, PPP1R12C, PPP1R13B, PPP1R13L, PPP1R14A, PPP1R14B, PPP1R15A, PPP1R15B, PPP1R16B, PPP1R18, PPP1R2, PPP1R21, PPP1R27, PPP1R35, PPP1R37,
PPP1R3B, PPP1R3D, PPP1R3E, PPP1R3F, PPP1R42, PPP1R7, PPP1R8, PPP1R9B, PPP2CA, PPP2CB, PPP2R1A, PPP2R1B, PPP2R2A, PPP2R3B, PPP2R3C, PPP2R5A, PPP2R5B, PPP2R5C, PPP2R5E, PPP3CA, PPP3CB, PPP3CC, PPP3R1, PPP4C, PPP4R1,
PPP4R1L, PPP4R2, PPP4R3A, PPP4R3B, PPP5C, PPP6C, PPP6R1, PPP6R2, PPP6R3, PPRC1, PPT1, PPT2, PPTC7, PPWD1, PPY, PQBP1, PRADC1, PRAF2, PRAG1, PRAME, PRC1, PRCC, PRCD, PRCP, PRDM10,
PRDM10-DT, PRDM15, PRDM4, PRDX1, PRDX2, PRDX3, PRDX4, PRDX5, PRDX6, PREB, PRELID1, PRELID2, PRELID3A, PRELID3B, PREP, PREPL, PREX1, PRG2, PRH1-PRR4, PRICKLE3, PRICKLE4, PRIM1, PRIM2, PRIMPOL, PRKAA1,
PRKAB1, PRKAB2, PRKACA, PRKACB, PRKAG1, PRKAG2, PRKAR1A, PRKAR1B, PRKAR2B, PRKCA, PRKCB, PRKCD, PRKCE, PRKCG, PRKCI, PRKCQ, PRKCSH, PRKD2, PRKDC, PRKN, PRKRA, PRKRIP1, PRKX, PRMT1, PRMT2,
PRMT2IP, PRMT3, PRMT5, PRMT6, PRMT7, PRMT9, PRNP, PROCA1, PROCR, PROP1, PRORP, PRORSD1P, PROS1, PROSER1, PROSER2, PROSER3, PROX1, PROX2, PRP4K, PRPF18, PRPF19, PRPF3, PRPF31, PRPF38A, PRPF38B,
PRPF4, PRPF40A, PRPF40B, PRPF6, PRPF8, PRPS2, PRPSAP1, PRPSAP2, PRR11, PRR12, PRR13, PRR14, PRR14L, PRR19, PRR29, PRR3, PRR5, PRR7, PRRC1, PRRC2A, PRRC2B, PRRC2C, PRRG2, PRRG4, PRRT2,
PRRT3, PRRT4, PRSS12, PRSS21, PRSS27, PRSS30P, PRSS41, PRSS50, PRTG, PRUNE1, PRXL2A, PRXL2B, PRXL2C, PSAP, PSAPL1, PSAT1, PSCA, PSD, PSD4, PSEN1, PSEN2, PSENEN, PSIP1, PSKH1, PSMA1,
PSMA2, PSMA3, PSMA3-AS1, PSMA4, PSMA5, PSMA6, PSMA7, PSMB1, PSMB10, PSMB2, PSMB3, PSMB4, PSMB5, PSMB6, PSMB7, PSMB8, PSMB9, PSMC1, PSMC2, PSMC3, PSMC3IP, PSMC4, PSMC5, PSMC6, PSMD1,
PSMD10, PSMD11, PSMD12, PSMD13, PSMD14, PSMD2, PSMD3, PSMD4, PSMD5, PSMD6, PSMD7, PSMD8, PSMD9, PSME1, PSME2, PSME3, PSME3IP1, PSME4, PSMF1, PSMG1, PSMG2, PSMG3, PSMG4, PSPH, PSRC1,
PSTK, PSTPIP2, PTAR1, PTBP1, PTBP3, PTCD1, PTCD2, PTCD3, PTCH1, PTDSS1, PTDSS2, PTEN, PTER, PTGER3, PTGER4, PTGES2, PTGES3, PTGFRN, PTGIR, PTGR1, PTGR2, PTGS1, PTGS2, PTH2, PTK2,
PTK2B, PTK6, PTK7, PTMA, PTMS, PTOV1, PTP4A1, PTP4A2, PTPA, PTPDC1, PTPMT1, PTPN1, PTPN11, PTPN12, PTPN13, PTPN14, PTPN18, PTPN2, PTPN22, PTPN23, PTPN3, PTPN4, PTPN6, PTPN7, PTPN9,
PTPRA, PTPRC, PTPRCAP, PTPRH, PTPRJ, PTPRM, PTPRN2, PTPRS, PTPRU, PTPRVP, PTRH1, PTRH2, PTRHD1, PTS, PTTG1, PTTG1IP, PUDP, PUF60, PUM1, PUM3, PURA, PURB, PURG, PUS1, PUS10,
PUS3, PUS7, PUS7L, PUSL1, PVR, PVT1, PWP1, PWP2, PXK, PXMP2, PXMP4, PXT1, PXYLP1, PYCARD, PYCR1, PYCR2, PYCR3, PYGB, PYGL, PYGO2, PYHIN1, PYROXD1, PYURF, QARS, QDPR,
QKI, QNG1, QPCTL, QPRT, QRFP, QRICH1, QRSL1, QSER1, QSOX1, QSOX2, QTGAL, QTMAN, QTRT1, QTRT2, R3HCC1, R3HCC1L, R3HDM1, R3HDM4, RAB10, RAB11A, RAB11B, RAB11FIP1, RAB11FIP2, RAB11FIP3, RAB11FIP5,
RAB12, RAB14, RAB18, RAB1A, RAB1B, RAB20, RAB21, RAB22A, RAB23, RAB24, RAB26, RAB27A, RAB28, RAB29, RAB2A, RAB2B, RAB30, RAB31, RAB32, RAB33B, RAB34, RAB35, RAB36, RAB37, RAB39A,
RAB3A, RAB3B, RAB3C, RAB3GAP1, RAB3GAP2, RAB3IL1, RAB40C, RAB43, RAB44, RAB4A, RAB4B, RAB4B-EGLN2, RAB5A, RAB5B, RAB5C, RAB5IF, RAB6A, RAB7A, RAB8A, RAB8B, RAB9A, RABAC1, RABEP1, RABEP2, RABEPK,
RABGAP1, RABGAP1L, RABGEF1, RABGGTA, RABGGTB, RABIF, RABL2A, RABL2B, RABL3, RABL6, RAC1, RAC2, RAC3, RACGAP1, RACK1, RAD1, RAD17, RAD18, RAD21, RAD21-AS1, RAD21L1, RAD23A, RAD23B, RAD50, RAD51,
RAD51AP1, RAD51B, RAD51C, RAD51D, RAD51L3-RFFL, RAD52, RAD54B, RAD54L, RAD9A, RAD9B, RADIL, RAE1, RAET1K, RAF1, RAI1, RAI14, RALA, RALB, RALBP1, RALGAPA1, RALGAPA2, RALGAPB, RALGDS, RALGPS2, RALY,
RAMAC, RAN, RANBP1, RANBP10, RANBP2, RANBP3, RANBP6, RANBP9, RANGAP1, RANGRF, RAP1A, RAP1B, RAP1GAP, RAP1GDS1, RAP2A, RAP2B, RAP2C, RAPGEF1, RAPGEF3, RAPGEF6, RAPGEFL1, RARA, RARB, RARG, RARS1,
RARS2, RASA1, RASA2, RASA3, RASA4CP, RASAL1, RASAL2, RASAL3, RASD1, RASD2, RASGEF1B, RASGEF1C, RASGRF2, RASGRP2, RASGRP3, RASGRP4, RASIP1, RASL10A, RASL10B, RASL11A, RASSF1, RASSF2, RASSF3, RASSF4, RASSF7,
RAVER1, RB1, RB1CC1, RBAK, RBAK-RBAKDN, RBBP4, RBBP5, RBBP6, RBBP7, RBBP8, RBBP9, RBCK1, RBFA, RBIS, RBKS, RBL1, RBL2, RBM10, RBM12, RBM12B, RBM12B-AS1, RBM14, RBM14-RBM4, RBM15, RBM15B,
RBM17, RBM18, RBM19, RBM22, RBM25, RBM26, RBM26-AS1, RBM27, RBM28, RBM3, RBM33, RBM34, RBM38, RBM39, RBM4, RBM41, RBM42, RBM43, RBM45, RBM47, RBM48, RBM4B, RBM5, RBM6, RBM7,
RBM8A, RBMS1, RBMX, RBMX2, RBMXL1, RBP2, RBPJ, RBPMS, RBSN, RBX1, RC3H2, RCAN1, RCAN3, RCAN3AS, RCBTB1, RCBTB2, RCC1, RCC2, RCCD1, RCE1, RCHY1, RCL1, RCN1, RCN2, RCN3,
RCOR1, RCOR2, RCOR3, RCSD1, RDH10, RDH11, RDH14, RDM1, RDX, REC8, RECQL, RECQL4, RECQL5, REEP2, REEP3, REEP4, REEP5, REEP6, REL, RELA, RELB, RELCH, RELL1, RELL2, RELN,
RELT, REM2, REN, RENBP, REPIN1, REPS1, REPS2, RER1, RERE, RESF1, REST, RETREG1, RETREG2, RETREG3, RETSAT, REV1, REV3L, REX1BD, REXO1, REXO2, REXO4, RFC1, RFC2, RFC3, RFC4,
RFC5, RFESD, RFFL, RFK, RFNG, RFT1, RFTN1, RFWD3, RFX1, RFX2, RFX3, RFX5, RFX7, RFXANK, RGCC, RGL1, RGL2, RGP1, RGS1, RGS13, RGS18, RGS19, RGS2, RGS5, RGS9,
RGS9BP, RHAG, RHBDD1, RHBDD2, RHBDD3, RHBDF1, RHBDF2, RHBDL1, RHBDL3, RHCG, RHD, RHEB, RHEBL1, RHNO1, RHOA, RHOB, RHOBTB1, RHOBTB2, RHOBTB3, RHOC, RHOD, RHOF, RHOG, RHOH, RHOQ

Set: ETS1
v-ets avian erythroblastosis virus E26 oncogene homolog 1. This gene encodes a member of the ETS family of transcription factors, which are defined by the presence of a conserved ETS DNA-binding domain that recognizes the core consensus DNA sequence GGAA/T in target genes. These proteins function either as transcriptional activators or repressors of numerous genes, and are involved in stem cell development, cell senescence and death, and tumorigenesis. Alternatively spliced transcript variants encoding different isoforms have been described for this gene.[provided by RefSeq, Jul 2011] (NCBI Entrez Gene Database, 2113)
Link: http://www.ncbi.nlm.nih.gov/gene/2113
